Gene set: Nematosome
Species: Homo sapiens
Database: Enrichr library Jensen COMPARTMENTS
Set type: proteins located in a subcellular compartment
Resource: http://compartments.jensenlab.org/

Genes (12):
DBH, PNMT, LRP5, ODF2, TWIST1, GMFB, SST, MARCHF7, S100B, OXT, TH, CXCL5
